microRNA set: regulation of synaptic transmission GABAergic
Species: Homo sapiens
Database: miEAA, miRPathDB GO Biological process mature

microRNAs (3):
- hsa-miR-193a-3p
- hsa-miR-206
- hsa-miR-96-5p
